Organism: Mus musculus
Source: miEAA, GO Annotations indirect mature

microRNAs (4):
mmu-miR-185-5p, mmu-miR-324-3p, mmu-miR-3473a, mmu-miR-882

microRNA set: positive regulation of arginase activity (GO:0150072)
